Organism: Homo sapiens
Source: ChEA3 tissue library, lymphatic
Content: genes co-expressed with the factor in samples of this tissue

Co-expressed genes (300):
DIP2C-AS1, SLC25A18, NRBP2, SIX5, CEACAM19, NME4, MYRF, CREB3L1, ZNF205, GRB14, KRT7, RASD1, SLC6A8, KIFC3, RP11-704M14.2, ABLIM3, SLC47A1, VXN, TMEM184A, INHA, AC112229.1, FOXQ1, MAFK, VPS9D1, JMJD8,
TACC2, SLC26A9, FST, SLC7A2, SDCBP2, PCDHGC3, ERFE, CCNO, PIERCE1, CRYBB2, HHATL, CTD-3030D20.1, KNDC1, TCF7L2, SERHL2, RP11-456N14.6, ARSL, CYP2C9, ARL14, RBPMS, GRAMD1A, MTND4P20, HSF4, NAT2, ITPKA,
NOL3, OAT, FBXL21P, RP11-290P14.2, TNFRSF12A, ACSS3, NECTIN2, MT1L, SLC12A7, CERS2, DOK4, CATSPERB, MUC5B, CACNA1H, CYSTM1, CDA, PPP1R16A, MMP24OS, ANO8, KAAG1, ABCC3, GHRHR, F10, TCN1, IRX3,
SPIRE2, TJP3, CLDN9, BDKRB1, PRKACA, GNPTG, ANKRD53, B3GNT3, RCL1, EPS8L3, DLGAP4, CYP2C8, ASPHD1, PMM2, CEBPB, RP11-40F6.1, RP11-400G3.5, MT1X, KCNJ16, CTD-2108O9.4, GARIN1A, GPT2, HSD17B3, RPH3AL, NHSL3,
SLC6A3, TM4SF4, ADSS1, NFIC, SLC25A23, ANGPTL4, ASNSP3, ZNF219, AKR1C2, CTNS, RUSC2, OPLAH, NAV2, FTH1P19, MOCOS, C1RL, RP11-419C5.2, ZDHHC9, CDH17, DNAAF1, DECR2, CTTNBP2NL, CRACR2B, HSD17B2, SLC4A2,
ANXA4, MATN4, TGFBR3L, DESI1, MPP3, DRC4, SOX21, CA9, MGLL, TTC23, IER5L, RTL8A, KRT80, MMP15, SEC16B, PON2, PCGF2, MUC5AC, LAD1, UBALD1, S100P, CEP170B, ADAMTSL4, GLIS2, CYP2AB1P,
CDC42EP1, SELENON, CAPN5, RNF215, DIO2, PNKD, IGFALS, ADCY6, ZNF703, CDR2L, NOMO2, MOCS1, HYI, ZNF593, MT1E, ZHX3, AKR7A3, AKR7L, DAGLA, PDE3A, DCDC2, SLC17A9, MT1P1, MUC13, PKD1L2,
RP11-70K10.2, PYY2, PAEP, SHC2, SALL1, RCN1, DEFB1, SEMA4G, MTHFD1L, LYPD1, KCNJ8, GCKR, RP11-5A19.5, DRC8, LRRC26, CCDC13, TNFAIP1, MOGAT1, COQ9, SPTBN5, SERINC2, TFF1, UGT1A10, RHBDF1, GTF2IRD1,
NAV1, MCRIP2, ATP1B1, NGEF, TCIM, TRIM8, FAM20C, PAK3, SHB, SMUG1P1, PRSS50, ABCC6, ELFN1, AC007881.4, PPARGC1A, AASS, FNDC4, TMEM51, SHROOM1, OR10J6P, CLDN1, RP4-597N16.1, RAB17, UCN, MTND4P19,
HOXB7, ARHGEF15, ESRRA, AK1, RCC1, AGT, GRTP1, TMEM63B, BEND7, TMEM74B, AC018638.1, ERRFI1, LTBR, GRAMD4, PKP4, NRP1, CYP2C18, RTL8C, C3orf86P, MT1F, UNC13B, INSL4, CTB-96E2.2, DACT2, BTBD16,
SDC2, OPN3, BACE1, AOC2, THBS3, GK, TPSG1, SNORC, ATP5F1D, AGRN, FTH1P26, MST1, PPP1R13L, ANKRD24, ERLN, FAM27B, PHLDA3, CAMSAP3, MTUS1, SLCO2A1, CALML6, GS1-21A4.2, PPDPF, RP11-568K15.1, PCSK4,
SORBS3, DBNDD1, MGST1, EVA1C, DNAAF3, PTPRU, CPS1, MSRB1, CXCL16, RIDA, CA5A, SDS, PROSER2, DEXI, TMEM151A, HPN, ZBED3, CYP4F12, CHRD, ADAMTSL5, RP5-966M1.6, AGR2, VEGFC, SMOC1, MRPL42P4

Transcription factor: NPAS2 (neuronal PAS domain protein 2)
